Organism: Homo sapiens
Source: Harmonizome dataset HPO Gene-Disease Associations
Set type: phenotype
Association: gene-phenotype associations by mapping disease genes to disease phenotypes
Measurement: association by data aggregation

Genes (118):
BAG3, KCNQ1OT1, REEP1, SPAST, SLCO2A1, GJC2, DCAF8, NEFL, ABHD12, BSCL2, KIF5A, GARS1, AMN, NTRK1, RAI1, SAR1B, C19orf12, OPA1, TWNK, LRSAM1, HPGD, GAN, WASHC5, FLII, GBA2,
MTMR2, SBF2, GJB1, SPTLC2, LIFR, GBE1, SPG7, SBF1, NDN, ABCA1, SPTLC1, PMP22, MTRFR, CCT5, FLVCR1, IGF2, KIF1B, GMPPA, DDHD1, PRX, GNB4, MFN2, SHANK3, RNF170, CYP7B1,
HSPB1, PRPS1, WFS1, EGR2, HSPB8, SERPINI1, RTN2, GDAP1, SETX, YARS1, MPV17, TBP, FBN1, TPP1, MPZ, ATP7A, ATXN1, GPI, SCN11A, TYMP, DNM2, ATXN2, ATL1, LITAF, KIT,
HDAC4, H19, POLG, SPTBN2, CUBN, FXN, HSPD1, INF2, NIPA1, TRPV4, AARS1, SCN9A, ATP13A2, NDRG1, PHYH, APTX, FMR1, PDYN, SH3TC2, FGD4, PGM3, PRKCG, SPG11, SOX10, DYNC1H1,
NAGA, MATR3, PLEKHG5, FIG4, NGF, KARS1, FGF14, CAV1, MED25, SNRPN, SLC25A15, ELP1, ATXN3, LMNA, CBLIF, TFG, AIFM1, SACS

Set: sensory impairment
An abnormality of the primary sensation that is mediated by peripheral nerves (pain, temperature, touch, vibration, joint position). The word hypoesthesia (or hyesthesia) refers to a reduction in cutaneous sensation to a specific type of testing. (Human Phenotype Ontology, HP_0003474)
Link: http://compbio.charite.de/hpoweb/showterm?id=HP:0003474
